Organism: Homo sapiens
Source: miEAA, NPInter mature

microRNAs (6):
- hsa-miR-142-3p
- hsa-miR-184
- hsa-miR-375-3p
- hsa-miR-382-5p
- hsa-miR-485-3p
- hsa-miR-6884-5p

microRNA set: PNO1
